carboxylic acid binding (GO:0031406)
Mus musculus, miEAA, GO Annotations indirect mature

microRNAs (30):
- mmu-miR-466d-5p
- mmu-miR-466f-3p
- mmu-miR-340-5p
- mmu-miR-122-5p
- mmu-miR-672-5p
- mmu-miR-466i-5p
- mmu-miR-7001-3p
- mmu-miR-188-5p
- mmu-miR-466k
- mmu-miR-1187
- mmu-miR-19b-3p
- mmu-miR-448-5p
- mmu-miR-466i-3p
- mmu-miR-694
- mmu-miR-467f
- mmu-miR-362-3p
- mmu-miR-342-3p
- mmu-miR-466l-5p
- mmu-miR-329-3p
- mmu-miR-669c-3p
- mmu-miR-136-5p
- mmu-miR-466p-5p
- mmu-miR-377-3p
- mmu-miR-125b-5p
- mmu-miR-466a-5p
- mmu-miR-466e-5p
- mmu-miR-466q
- mmu-miR-125a-5p
- mmu-miR-351-5p
- mmu-miR-3968
